Organism: Drosophila melanogaster
Source: Gene Ontology annotations
Aspect: biological process
Evidence codes: ISS sequence or structural similarity

Genes annotated directly (1):
- Fitm (Fat storage inducing transmembrane protein): involved in, ISS

GO term: fatty-acyl-CoA catabolic process
The chemical reactions and pathways resulting in the breakdown of a fatty-acyl-CoA, any derivative of coenzyme A in which the sulfhydryl group is in thiolester linkage with a fatty-acyl group.
Identifier: GO:0036115
Synonyms: fatty-acyl-CoA breakdown; fatty-acyl-CoA catabolism; fatty-acyl-CoA degradation
Parent terms: is a fatty-acyl-CoA metabolic process; is a sulfur compound catabolic process; is a purine-containing compound catabolic process; is a nucleoside phosphate catabolic process; is a fatty acid derivative catabolic process
